regulation of vacuole organization
Homo sapiens, Gene Ontology annotations

Any process that modulates the frequency, rate or extent of a process involved in the formation, arrangement of constituent parts, or disassembly of a vacuole.

Identifier: GO:0044088
Synonyms: regulation of vacuole organisation
Parent terms: is a regulation of organelle organization
Regulates: regulates vacuole organization
Child terms with annotated genes: positive regulation of vacuole organization (29); regulation of lysosome organization (13); regulation of autophagosome assembly (45)
Aspect: biological process
Evidence codes: IDA direct assay

Genes annotated directly (1):
- MTM1 (myotubularin 1): involved in, IDA PMID:14722070

Further genes annotated to more specific terms (56):
- TRIM32 (tripartite motif containing 32)
- FNIP1 (folliculin interacting protein 1)
- WDR45 (WD repeat domain 45)
- TMEM39A (transmembrane protein 39A)
- UBQLN2 (ubiquilin 2)
- GABARAP (GABA type A receptor-associated protein)
- SNX30 (sorting nexin family member 30)
- IFT20 (intraflagellar transport 20)
- MTOR (mechanistic target of rapamycin kinase)
- MTMR3 (myotubularin related protein 3)
- FEZ1 (fasciculation and elongation protein zeta 1)
- PINK1 (PTEN induced kinase 1)
- RAB1B (RAB1B, member RAS oncogene family)
- SCFD1 (sec1 family domain containing 1)
- CHEK2 (checkpoint kinase 2)
- MCOLN1 (mucolipin TRP cation channel 1)
- IRGM (immunity related GTPase M)
- STING1 (stimulator of interferon response cGAMP interactor 1)
- LRSAM1 (leucine rich repeat and sterile alpha motif containing 1)
- ELAPOR1 (endosome-lysosome associated apoptosis and autophagy regulator 1)
- ANXA2 (annexin A2)
- FLCN (folliculin)
- PHF23 (PHD finger protein 23)
- RAB3GAP1 (RAB3 GTPase activating protein catalytic subunit 1)
- PIKFYVE (phosphoinositide kinase, FYVE-type zinc finger containing)
- PIP4K2A (phosphatidylinositol-5-phosphate 4-kinase type 2 alpha)
- SCARB2 (scavenger receptor class B member 2)
- SH3GLB1 (SH3 domain containing GRB2 like, endophilin B1)
- FEZ2 (fasciculation and elongation protein zeta 2)
- C9orf72 (C9orf72-SMCR8 complex subunit)
- USP33 (ubiquitin specific peptidase 33)
- SEC22B (SEC22 homolog B, vesicle trafficking protein)
- RAB5A (RAB5A, member RAS oncogene family)
- PIP4K2B (phosphatidylinositol-5-phosphate 4-kinase type 2 beta)
- NUPR1 (nuclear protein 1, transcriptional regulator)
- WIPI1 (WD repeat domain, phosphoinositide interacting 1)
- ATG2A (autophagy related 2A)
- SMCR8 (SMCR8-C9orf72 complex subunit)
- BECN1 (beclin 1)
- PIP4K2C (phosphatidylinositol-5-phosphate 4-kinase type 2 gamma)
- SNX18 (sorting nexin 18)
- LAPTM4B (lysosomal protein transmembrane 4 beta)
- ATM (ATM serine/threonine kinase)
- LRRK2 (leucine rich repeat kinase 2)
- SNX4 (sorting nexin 4)
- RNF5 (ring finger protein 5)
- SNX7 (sorting nexin 7)
- TFEB (transcription factor EB)
- GRN (granulin precursor)
- PPP3CB (protein phosphatase 3 catalytic subunit beta)
- TBC1D14 (TBC1 domain family member 14)
- MOAP1 (modulator of apoptosis 1)
- RALB (RAS like proto-oncogene B)
- TBC1D12 (TBC1 domain family member 12)
- IFT88 (intraflagellar transport 88)
- RAB3GAP2 (RAB3 GTPase activating non-catalytic protein subunit 2)
